GO term: cytoplasmic replication fork
Species: Escherichia coli K-12
Database: Gene Ontology annotations
Description: The Y-shaped region of a cytoplasmic replicating DNA molecule, resulting from the separation of the DNA strands and in which the synthesis of new strands takes place. Also includes associated protein complexes.
Identifier: GO:0043597
Parent terms: is a replication fork; part of cytoplasm
Child terms with annotated genes: cytoplasmic replisome (1)
Aspect: cellular component
Evidence codes: IBA biological aspect of ancestor; IDA direct assay

Genes annotated directly (1):
- topB (DNA topoisomerase III): is active in, IBA | located in, IDA PMID:30617245

Further genes annotated to more specific terms (1):
- rep (ATP-dependent DNA helicase Rep)
